Organism: Homo sapiens
Source: DSigDB
Evidence: text mining of abstracts

Genes named with it (4):
- ATP1B1 (ATPase Na+/K+ transporting subunit beta 1): PMID 24841259, 23382192, 22496241, 21357526, 22910377, 21576760
- AURKB (aurora kinase B): PMID 24070207, 20237203, 20237203, 24970820, 20519952
- ATP8A2 (ATPase phospholipid transporting 8A2): PMID 21904029, 22910377, 21932796, 21576760, 22215907, 22851178
- HSPA4 (heat shock protein family A (Hsp70) member 4): PMID 20093793, 20479121, 23382192, 23114515, 21145921, 24092395

Compound: Monorden
